kinetoplastid
Homo sapiens, Harmonizome dataset TISSUES Text-mining Tissue Protein Expression Evidence Scores

Pertaining or relating to protozoa of the order Kinetoplastida. (BRENDA Tissue and Enzyme Source Ontology, BTO_0002502)

Set type: tissue
Association: protein-tissue associations from automated text-mining of biomedical literature
Measurement: association by text-mining

Genes (171):
PSTK, RIC8A, TRIM55, TIMM17A, TUBD1, CAPSL, TTLL12, DOHH, TRIM63, ARL1, NFS1, PXMP4, SEPHS1, DHX8, EIF4G3, SF3B4, DDX19B, CHCHD4, SF3B2, RPL24, ZNF692, RPS12, CTXN1, CDKL2, TK2,
SLC19A2, ATG10, TOP1, HECW1, DDX21, CASP8, NME1-NME2, PEX16, PRMT5, COX6CP4, RARS2, UMPS, SSNA1, NME2, PACRG, DYNC2H1, RPL13A, POLA1, RPL3, DHODH, DARS2, CDC45, ZMPSTE24, ADAR, SMARCA1,
FBF1, KCNK3, TDP1, HSP90AA1, PSPC1, LMLN, MYO1B, PPEF1, RIOX2, MBD5, CTSL, LAP3, SLA, VSX2, NXF1, PEX2, LRAT, APOBEC3G, VRK1, DNAJB1, SECISBP2, PKD2L1, TCN2, DARS1, EML1,
GREB1, TENT4A, DDX47, TET1, DUT, APOL1, HAGH, DHPS, TPI1, DCTD, UBE2K, APRT, TBP, EXO1, PRIM1, DYNLL1, SEPSECS, SELENOS, CYP51A1, AGO1, ALDOC, DNAH8, CDSN, RAB5A, DNAH9,
ALDOB, SQLE, XRCC4, TDG, PABPN1, SLC46A1, SNORA29, ATG12, NDUFA1, TUB, EIF4E, IL17C, ALDOA, LATS2, SP100, ATP6V0A1, SLC2A1, PABPC1, TXNDC9, MGAM, SLURP1, SRCIN1, ZC3H13, GPI, GTF2B,
PGAM2, SHMT2, APOB, THOP1, PGAM1, BPGM, KDM1A, CALR, ARG2, GAPDH, NMT1, ASNS, LIG1, ENDOG, FEN1, SIRT2, FXN, LIG4, EIF4G1, SHMT1, HTN3, FADS1, EEF1A1P6, RACK1, MIXL1,
PRDX6, GLO1, FADS2, ASS1, RNMT, CFC1, POLI, KISS1, CDA, PKLR, GFER, AURKB, EEF1A1, TCHH, CLEC3A, CANX, MTTP, SFTPB, PKM, CLEC2B, ODC1
